# StemCell_Kocer08_87genes

Organism: Homo sapiens
Source: GeneSigDB
Tissue: Stem Cell
Study organism: Human
Platform: affy_U133A
Source paper: PMID 18667080, TableS61

Table S6. Expression of MYC targets in à6+/MHCI- and à6+/MHCI+cells. The table shows the difference in the expression in à6+/MHCI+ cells vs. à6+/MHCI- cells. \-\"sign indicates that the gene is upregulated in à6+/MHCI- cells. The numbers that show the difference in the level of gene expression are in log2 scale."

Genes (80):
P2RX2, RFC4, COL3A1, EIF3A, IMPACT, EIF3C, SNORA67, CDC25A, TPT1, COL1A2, CDK1, SNORA70, RPS19, PAICS, LDHB, COL4A1, VRK1, EEF2, HSP90AB1, HSPA1B, MCC, MEG3, CLU, COL1A1, HSP90AA1,
RARA, CCNB1, ASS1, PUM3, PRDX4, RPL35, EPRS1, RP11-298C3.2, RPS9, ANXA2P2, DHFR, THBS1, RPS16, H2AZ1, COL5A1, AXL, SRSF7, ILF3, TSPAN3, SRP9, RSL1D1, TOP1, BTG1, GNG11, ATP5IF1,
ANP32B, MIF, PSG1, AL928654.7, ACTR2, EBAG9, SNORA3A, TXN, CTSB, SET, NME1-NME2, HNRNPD, DDX50, ID2, SLC25A6, MCM4, TUBB2B, RRS1, KRT5, MSH2, TFRC, HSPD1, HSPA9, BRCA1, MYC,
CCND2, BICD2, COL6A1, RPL5, MACROH2A1
